Set: Uveitis, Anterior
Species: Homo sapiens
Database: Harmonizome dataset HuGE Navigator Gene-Phenotype Associations
Set type: phenotype
Association: gene-phenotype associations by automated GWAS curation
Measurement: genetic association by text-mining

Genes (56):
MIR146A, CFH, TRAF5, IL1RN, HLA-C, HLA-DRB1, PUM3, IRF5, FOXO1, KIR2DS3, KIR2DL5A, CCL5, HLA-DQA1, HLA-A, KIR2DL2, KIR2DL3, KIR2DS1, KIR2DS5, SERPING1, MIR182, KIR2DS4, CTLA4, PTPN22, BLTP1, SOD2,
DHCR7, CYP27B1, TNF, HLA-B, CYP24A1, KIR2DP1, KIR3DS1, C4A, CXCR1, CFI, IL27, MIR27A, TNFRSF1B, MIR196A2, IL2RA, HLA-DQB1, KIR3DL1, CYP2R1, CCL2, KIR2DL1, IL6, IL10, TNFRSF1A, HLA-DPB1, KIR2DS2,
LTA, CFB, ETS1, C4B, ICAM1, IL7R
